Relations of Homo sapiens BDNF in curated interaction databases, through Pathway Commons

BDNF interacts with ADAMTSL4 (IntAct) [PMID 32814053]; AGER (IntAct) [PMID 32814053]; AGO2 (IntAct) [PMID 33817216]; AGO3 (IntAct/BioGRID) [PMID 21988832]; AK3 (IntAct) [PMID 32814053]; ALPP (BioGRID) [PMID 33961781]; ANKHD1 (IntAct) [PMID 32814053]; ANXA4 (IntAct) [PMID 32814053]; APH1B (IntAct) [PMID 32814053]; APP (IntAct/BioGRID) [PMID 21832049, 32814053]; BRICD5 (BioGRID) [PMID 33961781]; BTBD1 (IntAct) [PMID 32814053]; C1QB (BioGRID) [PMID 33961781]; C1orf54 (BioGRID) [PMID 33961781]; C4BPB (BioGRID) [PMID 33961781]; CADPS2 (HPRD) [PMID 14715936]; CAMK2A (IntAct) [PMID 32814053]; CBLN4 (BioGRID) [PMID 33961781]; CCDC32 (IntAct) [PMID 32814053]; CDK5 (IntAct) [PMID 32814053]; CORO6 (IntAct) [PMID 32814053]; CPE (HPRD) [PMID 15664176]; CREB3 (IntAct) [PMID 31515488]; CRMP1 (IntAct) [PMID 32814053]; CTNNB1 (IntAct) [PMID 32814053].
BDNF interacts with CYTH1 (IntAct) [PMID 32814053]; DHRS9 (IntAct) [PMID 32814053]; DNASE1L1 (IntAct/BioGRID) [PMID 32814053, 33961781]; DNMT1 (BioGRID) [PMID 25476119]; ELAVL1 (BioGRID) [PMID 19322201]; EPHX1 (IntAct) [PMID 32814053]; ESR1 (HPRD) [PMID 11923430]; EXOC5 (IntAct) [PMID 32814053]; F11R (IntAct/BioGRID) [PMID 21988832]; FAM209A (IntAct/BioGRID) [PMID 32296183]; FIBIN (BioGRID) [PMID 33961781]; FKBP6 (IntAct) [PMID 32814053]; FTL (BioGRID) [PMID 33961781]; FUT2 (IntAct) [PMID 32814053]; FYN (IntAct) [PMID 32814053]; GAL (IntAct) [PMID 32814053]; GMCL2 (IntAct) [PMID 32814053]; GPR152 (IntAct/BioGRID) [PMID 32296183]; H1-1 (IntAct/BioGRID) [PMID 30021884]; H2BC12L (IntAct/BioGRID) [PMID 30021884]; HAP1 (BioGRID) [PMID 21357693]; HCST (IntAct) [PMID 32814053]; HNRNPH1 (BioGRID) [PMID 26760575]; HOXA3 (IntAct) [PMID 32814053]; HOXB3 (BioGRID) [PMID 1645620].
BDNF interacts with HSFY1 (IntAct) [PMID 32814053]; HSFY2 (IntAct) [PMID 32814053]; INPP5K (IntAct/BioGRID) [PMID 21988832]; JUNB (IntAct/BioGRID) [PMID 21988832]; KAT5 (IntAct) [PMID 32814053]; KLK1 (BioGRID) [PMID 33961781]; KLRD1 (BioGRID) [PMID 33961781]; LBP (IntAct) [PMID 32814053]; LRP1 (BioGRID) [PMID 7537086]; LY86 (BioGRID) [PMID 33961781]; LYZL1 (BioGRID) [PMID 33961781]; MBD2 (BioGRID) [PMID 25476119]; MBTPS1 (HPRD) [PMID 9990022]; MFAP4 (BioGRID) [PMID 33961781]; MRAP2 (IntAct) [PMID 32814053]; MRPL49 (IntAct) [PMID 32814053]; NCAM1 (HPRD) [PMID 10760298]; NCR3 (BioGRID) [PMID 33961781]; NOS3 (HPRD) [PMID 10493752]; NTF3 (BIND/IntAct/DIP/BioGRID/HPRD) [PMID 7703225, 8241191, 33961781]; NTF4 (BIND/IntAct/BioGRID) [PMID 8241191, 10631974, 25241761, 29997244]; NTRK2 (DIP/BioGRID) [PMID 9312147, 11855816, 21651720]; P3H1 (BioGRID) [PMID 33961781]; PDGFRA (BioGRID) [PMID 33961781]; PLPPR1 (IntAct) [PMID 32814053].
BDNF interacts with PRG2 (BioGRID) [PMID 33961781]; PRKACA (IntAct) [PMID 32814053]; PRPS1 (IntAct) [PMID 32814053]; PRUNE2 (IntAct) [PMID 32814053]; PTCH1 (BioGRID) [PMID 33961781]; RHOU (BioGRID) [PMID 26598620]; RUSF1 (IntAct) [PMID 32814053]; SLC41A3 (IntAct) [PMID 32814053]; SLC44A5 (IntAct) [PMID 32814053]; SNX20 (IntAct) [PMID 32814053]; SORCS2 (IntAct) [PMID 24908487]; SORT1 (IntAct/DIP/BioGRID/HPRD) [PMID 15987945, 19122660, 20159974, 21357693, 32296183]; TET1 (BioGRID) [PMID 25476119]; TGOLN2 (BioGRID) [PMID 35696571]; TLE6 (IntAct) [PMID 32814053]; TXN (IntAct) [PMID 32814053]; UBE3C (IntAct) [PMID 32814053]; WDCP (IntAct) [PMID 32814053]; ZFC3H1 (IntAct) [PMID 32814053].